PEX19
Homo sapiens, miEAA, miRTarBase mature

microRNAs (2):
hsa-miR-31-5p, hsa-miR-221-3p
